# decreased chromatin silencing at ectopic tethering site

Organism: Schizosaccharomyces pombe
Source: PomBase single-locus phenotype annotations

A transcription regulation phenotype observed in the vegetative growth phase of the life cycle in which chromatin silencing is decreased at a site where silencing can be triggered by the ectopic tethering of a protein.

Genes whose perturbation gives this phenotype (1):
- pol1 (DNA-directed DNA polymerase alpha catalytic subunit POL1): pol1-6A (amino_acid_mutation, Not assayed or wild type, reporter gene assay) PMID:39094570; pol1-deltaalpha1 (partial_amino_acid_deletion, Not assayed or wild type, reporter gene assay) PMID:39094570; pol1-deltaalpha3 (partial_amino_acid_deletion, Not assayed or wild type, reporter gene assay) PMID:39094570

Identifier: FYPO:0008454
Parent terms: is a decreased chromatin silencing
